Organism: Rattus norvegicus
Source: Gene Ontology annotations
Aspect: biological process
Evidence codes: IEA electronic annotation; ISO sequence orthology

Genes annotated directly (4):
- Blvra (biliverdin reductase A): acts upstream of or within, ISO
- C3ar1 (complement C3a receptor 1): involved in, IEA
- C5ar1 (complement C5a receptor 1): involved in, ISO
- C5ar2 (complement C5a receptor 2): involved in, IEA

GO term: complement component C5a signaling pathway
A G protein-coupled receptor signaling pathway initiated by a C5a component of the complement pathway binding to a complement receptor, and ending with regulation of a downstream cellular process. C5a is a peptide derived from the C5 complement factor.
Identifier: GO:0038178
Synonyms: complement component C5a-induced signaling pathway
Parent terms: is a complement receptor mediated signaling pathway; is a G protein-coupled receptor signaling pathway
